# PMC9707336-Table 3.xlsx-Test Vs Control hypo-down-Methylation

Organism: Homo sapiens
Source: Enrichr library Rummagene signatures
Set type: gene sets mined from supplementary tables of open-access papers
Resource: https://rummagene.com/

Labelled down (1656):
CPT1B, SSX7, IPO13, NKIRAS2, CCNB1IP1, C1QTNF1, MTFP1, PBX1, PTPRA, SH2D7, AOC1, GNB3, CAMK2B, INSC, FUS, KPNA2, DUSP6, MND1, GPHRA, SUN1, PLAT, IL38, TMEM59, TMEM235, NSG1,
PLA2G2C, SPAG6, MRPL9, DNAI3, KIAA1671, STAC3, LY6G6D, CHRDL1, PRELID2, SOX9, KXD1, IFNL1, BCL2L1, TBXT, OR51D1, ULBP2, DIMT1, NME2P1, TBXAS1, FOXRED2, RAPGEF2, PRSS22, SLC10A3, HCN2, EFHB,
EEF1AKMT3, LMO4, RPL8, CTSB, PRR5, SOX12, GRHPR, KIAA0930, EFHC1, SLC2A5, TRPT1, CES1P1, AGFG2, PAX2, KRTAP5-2, NETO1, KCNN4, MTHFSD, ZC3H11A, EFCAB11, RAD54L, RIPOR2, PLAGL1, UBD, IL17RC,
CIDEB, ARMC5, RABGGTA, SUMF1, ADCY6, ZNF486, THPO, TAS2R41, SAMD4A, FMO4, PDZK1P1, MAP4K2, TEPSIN, KLK11, HCRT, CORO7, ILK, PTPRJ, RET, PITRM1, GPN1, GCKR, TRAPPC2, SLC4A2, OXT,
KRTAP10-6, DMKN, SLC18A1, SEC31A, OR5H1, SPINK2, PGLYRP4, KIR2DS2, MAPK10, DERL1, UBL7, YME1L1, C2CD5, YY1AP1, OR2AG2, HOPX, CACNA1C, UBA52, COQ8B, NOL3, LGALS7, OR2L3, BCORL1, ICAM2, CT45A3,
ZCCHC14, NLGN4Y, RARA, CT45A7, PEAR1, ZBTB49, GNA15, MRPL24, ASIC3, OGDHL, KRTAP16-1, GLI1, NFIA, KRTAP10-3, OR2T12, MAGT1, H4C13, GBGT1, VWCE, TARM1, PUF60, GLIPR2, HABP2, CAMTA2, S1PR5,
KIR2DL1, RFC5, TLE4, PGC, ZNF277, VPS51, LRRC26, ETNPPL, TNS3, GALNT13, TGIF1, GABRB2, FAM3A, SLC27A3, DAPK2, SPN, COL6A3, LDHB, TEX44, PCDH12, DNAI2, KLK8, SIGLEC6, CALCA, OTOF,
CSH2, ITPKC, MIA3, TAS1R3, TPBGL, PSG4, RNF39, CCNA1, RPL7A, CEACAM6, HOXB2, FBXO7, H4C16, CDH23, APELA, SALL3, GSG1L2, OR1A2, TMEM121B, NAF1, CT45A9, UGT1A9, SUGP2, RASGEF1A, TLE3,
ZNHIT2, HPCAL4, OR5H8, IFI27L1, HOXB3, RNF41, OR14L1, RNF11, ALPP, MYL1, MAP2, CELSR3, SEPTIN1, MSL1, KRTAP10-5, KRTAP10-2, CANT1, LASP1, PLEKHG4, CELSR2, COL3A1, ASIC2, SPATA4, ANXA9, MEIOSIN,
RNH1, FBXO39, IL6, ARNT, ISLR2, RGS22, BCL2L11, NACA, ME3, SGSM1, KLHL17, BIN1, TNS2, NLE1, FANCD2OS, OTOA, CCDC148, KRTAP5-4, NSUN2, RASAL1, SHC1, IL1R1, TMEM106A, TP53I13, CSHL1,
FRG2C, PIGO, RNF44, TRAPPC3, CCK, CYFIP2, OR10H5, ELOVL7, DAZAP2, AK8, ECSIT, FCGR3A, TSPAN7, MCM6, SLC6A20, EPN3, MAZ, PRKG1, ANKRD35, TPM4, RABAC1, SULT1A4, NR1I3, SPAG7, NCAM1,
GULP1, BAZ1A, CABP1, GNAS, CAMK1G, VDAC1, GSG1, SNX7, MYH14, AHCYL1, PHTF1, TIPARP, OR2T33, IQCE, SLC12A6, OST4, MGAT5B, TSNAXIP1, POLR1H, GPR15LG, PPP1R7, PRPF40A, PHKG1, ACY1, SLC4A11,
NCBP2L, PLLP, ZNF506, FLNA, TRIM37, CDO1, PIP4P1, NCKAP5L, TOR2A, GAREM1, STAB2, NEIL1, FOXN3, KDELR1, FBLN7, TNFRSF18, MMAB, KIR2DL2, PLIN3, PDP1, CCL18, HIF3A, SLC35G2, OR5H15, ZCCHC12,
RIC3, OR10J1, TMEM51, TMEM210, TMEM25, SLC7A2, PRRG3, SH2D4A, NAT10, ZNF706, PPP2R2B, BEX1, TPTEP2-CSNK1E, INTS6, INHBE, CLK3, EBNA1BP2, TBC1D8, CDK5RAP3, TNFSF14, CSNK2A3, KRTAP4-11, LARP1, ALOXE3, LAYN,
P2RY4, HHIPL1, CYP2W1, TMEM108, NHERF4, ZSCAN4, OXR1, REG3A, TTN, SNX10, NFIC, IGF1, CLDN19, ZC3HC1, SPIRE1, ADCY5, CASKIN2, PHOX2A, ULBP3, C1QL1, SAMD11, NUP107, ATP5F1D, S100A2, RGS19,
NDRG4, ALPI, OPTC, ITGA10, DNAJB5, FXYD5, DLL3, TRABD, ORC6, CLSPN, AMN1, GRAMD2B, IFIT1B, MEIKIN, HOMER3, TRIM41, GPBAR1, FAHD2A, UCN3, EFTUD2, PXK, KRT6C, KCNK7, ZCCHC18, SHBG,
SPOCD1, CCL3L3, STXBP1, DCX, ARHGEF10L, NR5A1, JUP, INPP5K, MT3, KRTAP10-8, ZSWIM4, RAVER2, INCA1, SLC1A7, TMBIM6, CCL3, NUP62, KLF12, AGAP3, CSNK2A1, FGFR4, PSD, GFM1, KIR3DL1, CBX3,
SLC9A6, DTNA, TMEM201, FILIP1L, ZNF174, TIMCC, SH2D1A, ASIC1, GSDMA, RHCE, PSG3, SUPV3L1, EBF1, DIRAS1, METRN, CALCRL, ARHGAP25, CCDC12, KAZN, MAFF, SLC25A19, MAPK3, SSX2, IGFL4, RNF38,
DYNC2LI1, DMTN, RNASE1, RILP, SLC25A18, ZKSCAN1, PLAC9, OR2L2, SIGLEC10, MAP3K4, SHD, RNF166, DOK7, ACOT2, LGALS7B, CT45A1, OR2B11, PLA2G4B, CELF1, ST3GAL6, CNP, RAD1, PRR30, KRT17, GSS,
HSPA12B, SYTL1, MINDY1, ARHGAP9, CTNNBIP1, ALAS1, BCAS3, ATOX1, SLC12A9, ATXN2L, ZFP69, NGF, SESN3, CTDSP2, OR10G3, SCN5A, SLC6A13, ZNF735, ARHGAP27, NSUN5P2, GHR, NELL2, KRTAP4-6, TNIP1, COL6A2,
RAF1, BPIFB2, REG3G, GPHRB, ATG13, NDFIP2, NRCAM, TSPAN18, PLA2G2D, OSBPL10, ECT2L, OR6F1, ZNF569, FRS2, MIS12, CES1, CHRM2, THBS4, TBC1D30, SMIM26, SMOX, PMFBP1, TPH2, PLCD4, NIBAN3,
TKFC, HAAO, CBX2, ACAD10, VARS2, MUC5AC, NUP35, ENPP5, GCH1, UPK3B, OR14A16, HNRNPF, SLC25A28, NUMBL, GOT1, SLC3A2, ZDHHC1, ZNF880, HMGCLL1, POLL, KCNS1, CFL1, PCYOX1L, EIF3F, ERMN,
MTHFD1L, FGF21, PALLD, IKZF1, ACO1, TBC1D14, CYP21A2, ZNF804B, RGS6, PDZD11, GSDMD, PLP1, ALDOB, GPR84, COQ10A, PPP1R12B, SLAMF8, ADCK1, GLTPD2, XRRA1, TCN2, ETV2, USH2A, CARMIL1, LILRA1,
ELMOD3, CT45A8, PSMA5, CLEC2D, PRRG1, LAIR1, IFIT1, PSG6, ZNF679, MSANTD1, ADM2, FAN1, GAA, TM9SF1, SRPK2, ADGRG1, LHX5, IFNL2, MPST, RPS6KA1, RPL36, ATP1B4, ADGRG5, CNIH4, PARD3B,
IFRD2, LAMTOR5, NKX3-1, CCDC85A, FLII, DNTT, OR5H2, DENND4B, ZNF839, TRPM8, FEV, CEACAM1, MAPT, SAYSD1, PGAP4, TOM1L1, NUDT1, ATRIP, MTMR2, CA12, KRTAP4-12, CXADR, BAG6, LILRA6, IL18,
NAXE, SLC14A2, ST7, SLC9A3, TTLL2, GPER1, OSGIN1, SLC48A1, CSPG5, OS9, KDM3A, KIR2DP1, PPP1R14A, POLR1B, SSX5, SIK2, CEACAM3, CEACAM7, CELA3A, MBD1, RHO, TMTC1, WNK3, CCDC159, HYAL2,
MYPOP, ABCG4, PDE6H, DAW1, PAICS, SPINK4, SLC29A4, PRDM5, RFXANK, IDH3B, RALGAPA1, SATB1, TRAF6, DENND2A, ZDHHC22, ATF3, PSME3IP1, OR2AG1, UBE2A, EXO5, SIGLEC11, NOVA1, KCNQ5, JAM3, RBFOX3,
AKAP6, CD164, IDUA, KIR3DL2, APBB2, SPDL1, ACVRL1, SEC14L1, SQLE, YBEY, BAIAP3, VEZF1, GTF2IRD1, CFHR4, CACNB4, KCNMA1, GAPDH, STAT5A, OR1L4, TRIM69, ZMYND8, MT2A, CDHR5, GAST, CT45A5,
APH1A, NUDT2, ENPP2, PLIN4, NRG1, CPN2, OR1L6, BCAM, OR9A4, SACK1A, FRG2, SKIL, HDGF, VPS8, AZGP1, RPS26, PHOSPHO1, INPP5E, AKIRIN1, CCDC9, CUTA, SLC25A14, KRTAP10-1, CT45A2, GAB4,
MED19, FOLR1, COA6, WDR24, TNFSF8, HOXC9, THEMIS2, TP53I11, DGKZ, IDNK, TNNT2, RTN4, KCNC3, IZUMO4, DSCAML1, C2, TTC14, LILRB2, ZAR1, DRGX, HSD17B1, H4C5, OR8D4, IRF7, MCFD2,
CAPNS1, HIVEP3, IFI27, ERI1, DCT, PACSIN1, H4C3, MSI2, RASGEF1C, OBI1, ZFAND6, PRR11, ROBO2, GAS2L1, KRTAP10-12, LYPD6B, GNAI2, ASTE1, PCSK6, DOK3, RPS26P11, CFLAR, KRTAP10-11, KLK1, LMOD3,
UGT1A7, SYN1, SLC35A2, YJU2B, UBE2E3, WDR17, SRP9, MSX2, ANKS3, SFTA2, KLC4, NAV1, ROS1, IQGAP3, OR1A1, URM1, SLC27A5, KLHL2, STIL, B3GNT7, DESI2, LILRA2, LAMP2, PTBP3, SEC61A2,
SSX8P, DHRS1, KIR3DP1, BDKRB1, HSD17B2, HMG20B, ATAT1, ZKSCAN3, ZNF488, H4C1, GSTK1, CERS3, NISCH, DPY19L1, MS4A4A, MRRF, TMEM147, TIE1, PTTG3P, NCLN, PLEKHA4, RINL, KRT85, FRG2B, MED21,
KIR2DL5B, COL20A1, PGAP2, CCDC92, TMEM234, LAMA4, MLLT10, LYPLAL1, CCT7, ACY3, SYNRG, PTBP1, PDE8B, SULT1A3, ZNF722, NKIRAS1, THNSL1, L3HYPDH, PAX4, KMT2E, ADGRB1, CIDEC, ITGAX, ISG20, IGSF11,
SLC6A6, KCNIP2, PRSS37, IRAK1, LTF, HMGXB3, ZDHHC8, USB1, CACNB1, KAT7, ZAP70, ACAN, DPP6, KIR2DS5, VPS29, SGCE, ADAMTSL2, WFDC2, ASTN2, CPB2, PRDM8, NRP1, GNG5B, MAST1, UFD1,
ARID1B, KCTD12, CISH, NEDD1, PDCD1, ACSL6, IL34, OAS2, GATA2, EGR2, FGFR1, RECQL4, KHDRBS1, CABIN1, CUL1, HMGA1, MAN2A2, OLFML1, KLHL8, RNF167, PIANP, SLC22A23, CRISP1, BACE1, AADAT,
MOBP, MICAL3, DNAJC4, TPM2, TMEM231, THNSL2, TULP3, CAAP1, CELA3B, HSPBP1, MYH11, TOM1L2, KRTAP5-7, PHOSPHO2, LEF1, TRIM54, TUBGCP3, TMPO, SERPINB7, BEX2, TSPYL4, HIPK4, ZNF205, ZNF691, SHE,
LPAR2, APOA1, IL19, PLA2G5, MADCAM1, CYP7B1, KRT16, LNPEP, PLXNA4, TGDS, ZNF592, AP1B1, CACNA2D2, SLC24A4, MEX3B, HMGCS1, POLR1D, ZMYND11, CD2BP2, ZNF185, TMEM184A, CLDN4, UGT1A8, KRTAP5-10, SDR39U1,
FAM114A1, SHMT2, PRKD2, MYL7, SLC50A1, OSBPL3, EIF4G1, SNTA1, KY, AMZ2, UROC1, ALOX15B, PATL2, IGF2BP2, HCRTR1, RPL3L, UBE2F, SLC41A2, H4C4, HSD3B7, TSHR, H4C2, EBF3, MSL3, COQ4,
ANO7, KIR3DL3, H4C15, NSD1, IGSF9, SIGLEC16, EIF3L, NDC1, ATF5, RNF126, SHFL, WWC1, ITPRID2, ARHGEF25, IL24, LRIG3, TROAP, PHYHD1, KRT75, SLC16A5, CDK19, PSG9, COL8A2, EVX1, KCTD1,
LMX1B, SFXN5, H1-7, CYP21A1P, KLHL28, ZC3H12A, CYBA, LHX1, ABHD2, ZNF251, NR1I2, NME1-NME2, GH1, PCSK1N, CRABP2, CACNA1G, REP15, HELZ2, IFT38, CFHR3, HIGD2B, NPR3, OSGEPL1, NEUROD2, NSUN5,
FN1, KIR2DL4, LARP1B, PEG10, LTBR, RUNX1T1, TMEM140, GPR160, NKRF, SNU13, MYO1F, HMGB3, SSX9P, COMMD6, PRR5L, EIF3K, MTRF1L, MUC1, SLC28A1, IL11, LSR, PRR16, ETFB, SLC39A1, CYB5R1,
CHTOP, NEMP2, LAMC2, MUC13, SLC13A1, IL10RB, NCR3, RUFY2, MPIG6B, PIEZO2, SLC35A4, CLMP, MT1X, PPIL2, CRNKL1, SCARF1, JMJD7-PLA2G4B, IFNL3, KIR2DL5A, GJA10, MSLN, ANO3, TFF3, MCF2L, SCML2,
C5AR1, ITSN1, SCRT2, MOV10, NCOA2, SLC25A45, GAL3ST1, SULF1, BCL2L12, NELFA, SLC30A2, DIS3L, BABAM2, CMTM8, GHRHR, CDK13, NF2, NME1, ALDH18A1, CD2, RBM19, H4C6, MKNK2, NPAS2, TRIM47,
CACNG4, SOCS5, NBR1, FFAR2, APLP1, SELENBP1, LYRM9, PTTG1, H4C12, TOMM40, S100B, SYNPR, ORMDL3, DOCK3, GNG5, NDRG1, TSC2, WDR87, ROBO4, UBE4B, NFX1, FLNC, OR2T8, MTSS2, SIGIRR,
GAB2, DMPK, SSX4, NPAS3, TTC6, CHRNG, UTF1, GABRB3, CAND2, NOS3, MAP3K7CL, TMEM9, CLDN15, CCR8, CD33, TEN1, COQ8A, POC1A, PCDH8, ZSWIM8, SRSF7, PGLYRP2, SERPINA6, RNF181, GON4L,
NFATC4, LPGAT1, TBL3, EVI5L, NXPH1, CFAP74, OLFML2B, DOLPP1, KRT84, RAB34, IGFBP4, CSDE1, GH2, OR5A2, CRYZ, THAP7, ANKS1B, FCGR3B, OR7D4, MFSD11, KRTAP10-4, SPTBN4, DUSP15, FCRLB, CERCAM,
TMEM150A, POFUT1, VAX2, CRNN, OR10H1, TMEM215, OR2L5, SMPDL3A, MAB21L1, SFR1, RPL17, OR10D3, KIR2DS3, IDS, PSMC3, RPUSD4, ARHGAP12, NEDD4L, COA4, IGFL3, NHLH2, NDOR1, DQX1, AK3, KRTAP10-9,
AVPR2, ATP2B4, OIT3, DGAT1, ENOPH1, CMTR1, CA1, GAS2L3, ST3GAL5, ZNF710, TM4SF19, TBC1D7, SLC25A25, LRRC14B, TSPO, ADRA1D, ABCB7, PTTG2, STAMBP, LTB4R2, H4C11, CAMKV, RAPGEFL1, PDYN, MLXIPL,
NR3C2, ZP3, RHD, SGO1, ALDH1A2, ZMYND15, E2F8, RMDN2, ZC3H11B, EXT2, VWA5B2, RDH12, CPSF1, ZNF623, CELF6, CENPT, ZFX, NSUN7, OR10H2, CTHRC1, AGBL2, UBE2I, SERPINB10, NFIX, FBXW7,
KRTAP4-7, TCF7L2, ETV4, ARHGAP39, F2RL1, ATP5MJ, SCAMP5, PVR, ATP6V0A1, RNGTT, SHANK3, RNF25, MAGI2, REEP1, GRAP2, SNX11, SETD4, ZNF608, TYROBP, IMP3, BRIP1, RGS20, SREBF1, ACTR3B, SEMA6C,
FXYD2, FAM13C, TAF6L, CT45A6, RHOD, HDAC6, CHRND, NARF, RPS27A, CNST, HIBCH, CCS, SLC34A2, HIRIP3, GPAT3, TPP2, ZNF287, KRT6A, SLC22A13, PPP1R3F, TNPO2, SSX6P, SLC25A40, CD177, DKK3,
PLCD1, SEPTIN4, BCL11A, ACOT7, DRP2, FXYD3, CENPN, DDOST, GRIK5, DKKL1, EOLA1, IFI27L2, COL4A6, EPB42, GNGT1, NPFFR2, TRIP6, NOL4, TSC22D1, SMIM5, NOL4L, KRT33A, SERINC2, DES, INPP1,
SAP30, CTNNA1, RAB5C, KRT6B, IGSF1, PCGF2, ALDH5A1, SGCZ, STAU2, PSG1, MLF2, LY6E, GUCA2A, LILRA3, BBS5, ZNRD2, EPHX1, RFX1, CD59, INAVA, PHACTR3, RIPPLY1, PAX6, B3GNT3, ZSCAN18,
ALPG, NLRP6, MAST4, CMC2, TNR, CDC14A, MAPKAPK3, TM7SF2, PPP1R21, NFE2, PCARE, EXTL2, IRF3, TENM3, TNNT3, OSBP2, CACNA2D3, SATB2, GGT7, OR2L8, SLC6A9, PCSK2, ULBP1, TP63, TRPV4,
WNK2, ZBP1, SIPA1L1, MS4A4E, SERPINA9, H4C8, MBNL1, PDZK1, SYBU, LIMA1, ATG5, DYRK1A, NDUFAF3, SERPINH1, RBM26, BCL6, BRD8, PORCN, HEXA, MIF4GD, OXA1L, OSMR, METTL27, CARHSP1, KLRG1,
SEPTIN9, AQP1, LILRB1, CADM1, PRSS36, GRB10, CHPF2, MAD2L2, RIMS2, SLC71A2, RAI14, PHGR1, SSX2B, B4GALT4, PDE4C, GOLPH3, FGFBP3, PTAFR, RAMP1, BRINP3, DALRD3, ARID3A, TBC1D21, LAIR2, RCAN3,
ALK, ZFAT, DDAH2, HIGD2A, BBIP1, SORBS2, IGFL2, EOLA2, SEPTIN3, ESR2, ASNS, PALM, MYBPC1, REC8, PHYHIP, FBXO5, MAGIX, CLSTN3, VRK2, ENPP3, CHGB, HNF1B, ACOT1, TP53, VWA7,
ATP2B1, H4C9, OR13G1, PAH, ADAMTS9, RPP21, BAMBI, PSG7, LMBR1, PLA2G4D, VPS26A, CSNK1E, PODN, SNORC, PLA2G2A, SLC13A5, ARID3B, LENEP, SSX3, TMEM230, MED8, CCL3L1, ZKSCAN4, CDH11, ETFBKMT,
RPS19, SV2A, LAT2, CAV1, SHARPIN, KIR3DS1, OPRM1, ATP11C, FGF17, BRF1, ZNF23, FBXO2, HEATR9, NEUROD4, CCER2, CT45A10, PCDHGC4, GATA4, TCF7, CFP, PMEL, RPL15, TEAD4, HTR3B, TMEM95,
ATL1, WNT9B, ANKRD17, YIPF7, EPYC, PARP16, TOMM7, GARIN5B, MOXD1, PODXL, TAF1D, CLDN9, MICALL2, LILRB5, KIR2DS1, RAD17, LNP1, DAZAP1, MARCHF9, TTLL10, NME2, SSX4B, KRTAP10-10, IP6K2, CHRNA4,
ISYNA1, FIP1L1, MGLL, FGFRL1, SLC25A17, SLC38A10, SLC41A3, JAKMIP2, POGLUT3, LALBA, PIWIL2, CSH1, SSX1, TCF4, TEDDM1, SULT1A2, MYL6, WDR81, PLA2G2E, RGS3, SLC6A1, SPOCK2, FAHD2B, TRPM2, PELI3,
PRKAG3, KIR2DL3, SH2D2A, ST3GAL3, SULT1A1, ARHGEF7, VPS28, NUTM1, ZFP42, OPRD1, ACE, BACE2, HEPACAM2, KIRREL1, TRERF1, FAIM, SHROOM4, CEACAM4, UGT1A10, NCAM2, IMP4, LCE6A, CCDC77, KBTBD4, HOXC4,
SELPLG, F2RL3, PSG8, RLN3, PRR9, SOHLH1, SERPING1, NEURL2, OR9K2, CDK16, EEF1D, HYI, CEACAM5, ADAP1, RIPK3, KCNH2, HOXB8, UCHL5, ARID1A, CALML4, LHX6, RSPO4, LILRA4, SPACA6, SP7,
PDCD6IP, PSPH, SPRY3, KCNJ10, PVALB, SLC25A39, PCID2, FEZF2, DCTN3, TMEM131, WNK1, PRDM11, ETFRF1, TEAD2, ALAD, COX5B, STMN2, CYFIP1, ERAS, OR1I1, KIR2DS4, EDA2R, HBZ, PRR36, FBXL15,
GFRA1, NLGN4X, KLF14, CPNE9, ASB10, COMMD4, ATP5MC2, PRNP, MRPL39, RPH3A, SBK2, DOT1L, H4C14, EFL1, FAM131B, ABCC8, MOCS1, NCBP2, SLC6A16, TARS1, ATP2A3, ZFPL1, RSU1, SLC46A3, ITGAV,
HES7, MAP1A, GPNMB, SP4, MGST1, MEGF8

Study: PMC9707336
